Phenotype: adult optic lobe glial cell
Species: Drosophila melanogaster
Database: FlyBase phenotype annotations (phenotypic class, or the anatomical structure affected)
Description: Glial cell of the adult that is associated with the optic lobe.
Identifier: FBbt:00100517
Parent terms: is a adult CNS glial cell; part of adult optic lobe
Child terms with annotated genes: adult subretinal glial cell (8); adult medulla neuropil associated glial cell (2); adult optic lobe neuropil associated glial cell (1); adult lamina neuropil associated glial cell (1)

Genes whose perturbation gives this phenotype (5):
- bmm (brummer): bmm<1> PMID:34788284
- Marf (Mitochondrial assembly regulatory factor): Marf<B> PMID:28965825; Marf<ninaE.GD11094> (cell non-autonomous) PMID:28965825
- MetRS-m (Methionyl-tRNA synthetase, mitochondrial): MetRS-m<ninaE.KK108492> (cell non-autonomous) PMID:28965825
- ND-42 (NADH dehydrogenase (ubiquinone) 42 kDa subunit): ND-42<ninaE.GD6220> (cell non-autonomous) PMID:28965825
- sicily (severe impairment of CI with lengthened youth): sicily<E> (somatic clone) PMID:28965825

Further genes annotated to more specific terms (10):
- ey (eyeless)
- gish (gilgamesh)
- so (sine oculis)
- Smox (Smad on X)
- hh (hedgehog)
- not (non-stop)
- Ubqn (Ubiquilin)
- eya (eyes absent)
- bnl (branchless)
- Fak (Focal adhesion kinase)
